TSPEAR-AS2
Homo sapiens, miEAA, miRTarBase mature

microRNAs (25):
- hsa-miR-3613-3p
- hsa-miR-3672
- hsa-miR-371a-5p
- hsa-miR-371b-5p
- hsa-miR-372-5p
- hsa-miR-373-5p
- hsa-miR-4252
- hsa-miR-4486
- hsa-miR-4649-5p
- hsa-miR-4793-3p
- hsa-miR-4797-5p
- hsa-miR-508-5p
- hsa-miR-5586-3p
- hsa-miR-616-5p
- hsa-miR-6512-3p
- hsa-miR-661
- hsa-miR-6720-5p
- hsa-miR-6729-5p
- hsa-miR-6849-3p
- hsa-miR-6864-3p
- hsa-miR-759
- hsa-miR-766-3p
- hsa-miR-7703
- hsa-miR-873-3p
- hsa-miR-939-3p
